Organism: Homo sapiens
Source: Probes & Drugs

Targets (26):
- EPHA4 (EPH receptor A4): inhibitor; biochemical pActivity 5.9
- GSK3A (glycogen synthase kinase 3 alpha): inhibitor; biochemical pActivity 6.24
- EPHB4 (EPH receptor B4): inhibitor; biochemical pActivity 6.2
- ABL2 (ABL proto-oncogene 2, non-receptor tyrosine kinase): inhibitor; biochemical pActivity 6.02
- FER (FER tyrosine kinase): inhibitor; biochemical pActivity 7.26
- PTK2B (protein tyrosine kinase 2 beta): inhibitor; biochemical pActivity 6.19
- ERCC2 (ERCC excision repair 2, TFIIH core complex helicase subunit): inhibitor; biochemical pActivity 7.4
- TNK1 (tyrosine kinase non receptor 1): inhibitor; biochemical pActivity 7.37
- PAK6 (p21 (RAC1) activated kinase 6): inhibitor; biochemical pActivity 5.71
- PRKAA1 (protein kinase AMP-activated catalytic subunit alpha 1): inhibitor; biochemical pActivity 5.99
- RPS6KA6 (ribosomal protein S6 kinase A6): inhibitor; biochemical pActivity 6.04
- GAK (cyclin G associated kinase): inhibitor; biochemical pActivity 6.18
- EPHB1 (EPH receptor B1): inhibitor; biochemical pActivity 6.02
- EPHB2 (EPH receptor B2): inhibitor; biochemical pActivity 6.16
- CLK4 (CDC like kinase 4): inhibitor; biochemical pActivity 5.87
- NUAK1 (NUAK family kinase 1): inhibitor; biochemical pActivity 5.75
- GSK3B (glycogen synthase kinase 3 beta): inhibitor; biochemical pActivity 5.96
- PLK4 (polo like kinase 4): inhibitor; biochemical pActivity 5.91
- CDK7 (cyclin dependent kinase 7): inhibitor; biochemical pActivity 7.1
- TNK2 (tyrosine kinase non receptor 2): inhibitor; biochemical pActivity 7.32
- PAK4 (p21 (RAC1) activated kinase 4): inhibitor; biochemical pActivity 5.87
- CLK1 (CDC like kinase 1): inhibitor; biochemical pActivity 6.98
- PRKAG1 (protein kinase AMP-activated non-catalytic subunit gamma 1): inhibitor; biochemical pActivity 5.88
- PLK1 (polo like kinase 1): cellular pActivity 7.21
- EPHA5 (EPH receptor A5): inhibitor; biochemical pActivity 6.14
- PTK2 (protein tyrosine kinase 2): inhibitor; biochemical pActivity 6.17

Compound: GSK205189
